Organism: Homo sapiens
Source: Harmonizome dataset HPO Gene-Disease Associations
Set type: phenotype
Association: gene-phenotype associations by mapping disease genes to disease phenotypes
Measurement: association by data aggregation

Genes (11):
CYP17A1 SCNN1G KCNJ10 CLCNKA NR3C1 BSND SCNN1B SLC12A1 KCNJ1 CLCNKB SLC12A3

Gene list: hypokalemic alkalosis
Link: http://compbio.charite.de/hpoweb/showterm?id=HP:0001949
